regulation of response to oxidative stress (GO:1902882)
Drosophila melanogaster, FlyEnrichr library GO Biological Process GeneRIF

Set type: genes linked to the term through PubMed papers that mention both

Genes (10):
cnc, glob1, grp, HDAC1, Iris, MCU, RyR, TrpA1, Ufm1, Urm1
